# forebrain midbrain boundary neural tube

Organism: Danio rerio
Source: FishEnrichr library Anatomy GeneRIF Predicted zscore
Set type: genes predicted for the term from their co-expression with genes already linked to it

Genes (42):
- pax8 (paired box 8)
- znf703 (zinc finger protein 703)
- eve1 (even-skipped-like1)
- znfl1 (zinc finger-like gene 1)
- olig4 (oligodendrocyte transcription factor 4)
- tmc1 (transmembrane channel-like 1)
- crabp2b (cellular retinoic acid binding protein 2, b)
- dla (deltaA)
- chrd (chordin)
- dld (deltaD)
- msgn1 (mesogenin 1)
- alcamb (activated leukocyte cell adhesion molecule b)
- gfi1aa (growth factor independent 1A transcription repressor a)
- otol1a (otolin 1a)
- cyp26a1 (cytochrome P450 family 26 subfamily A member 1)
- neurog1 (neurogenin 1)
- hes3 (hes family bHLH transcription factor 3)
- hoxb1a (homeobox B1a)
- tmc2a (transmembrane channel-like 2a)
- greb1 (growth regulating estrogen receptor binding 1)
- tbxta (T-box transcription factor Ta)
- apela (apelin receptor early endogenous ligand)
- wnt5b (wingless-type MMTV integration site family, member 5b)
- atp2b1a (ATPase plasma membrane Ca2+ transporting 1a)
- fgf3 (fibroblast growth factor 3)
- her8a (hairy-related 8a)
- cdx4 (caudal type homeobox 4)
- myo6b (myosin VIb)
- rax (retina and anterior neural fold homeobox)
- lhx5 (LIM homeobox 5)
- smo (smoothened, frizzled class receptor)
- tfap2a (transcription factor AP-2 alpha)
- her1 (hairy-related 1)
- wnt8-2 (protein Wnt-8a ORF2)
- fgf10a (fibroblast growth factor 10a)
- tas1r1 (taste receptor, type 1, member 1)
- otx2a (orthodenticle homeobox 2a)
- lama1 (laminin subunit alpha 1)
- vangl2 (VANGL planar cell polarity protein 2)
- fgf10b (fibroblast growth factor 10b)
- cdx1a (caudal type homeobox 1a)
- dyrk2 (dual specificity tyrosine phosphorylation regulated kinase 2)
